Organism: Gallus gallus
Source: Gene Ontology annotations
Aspect: molecular function
Evidence codes: IBA biological aspect of ancestor; IEA electronic annotation

Genes annotated directly: enables, IEA; IBA (4):
- IL17RA
- IL17RC
- IL17RD
- IL17REL

Further genes annotated to more specific terms (1):
IL6ST

GO term: interleukin-17 receptor activity
Combining with any member of the interleukin-17 family of cytokines and transmitting the signal from one side of the membrane to the other to initiate a change in cell activity.
Identifier: GO:0030368
Synonyms: IL-17 receptor activity; IL-17R
Parent terms: is a cytokine receptor activity
Child terms with annotated genes: interleukin-27 receptor activity (1)
